Relations of Homo sapiens PNP in curated interaction databases, through Pathway Commons

PNP interacts with AATK (IntAct/BioGRID) [PMID 35384245]; ABCE1 (BioGRID) [PMID 25659154]; AGR2 (BioGRID) [PMID 30575818]; APLP1 (IntAct/BioGRID/HPRD) [PMID 16169070]; APP (IntAct) [PMID 32814053]; ATF2 (BIND) [PMID 15546613]; BAP1 (BioGRID) [PMID 35446349]; CAMK2A (IntAct) [PMID 32814053]; CCDC90B (IntAct/BioGRID/HPRD) [PMID 16169070]; CCNF (BioGRID) [PMID 36114006]; CDK2 (BioGRID) [PMID 21319273]; CDKL3 (IntAct/BioGRID) [PMID 32707033]; CFTR (IntAct) [PMID 35156780]; CHMP4C (BioGRID) [PMID 31586073]; DDR1 (IntAct) [PMID 22057045]; DERA (BioGRID) [PMID 26344197]; DERL1 (BioGRID) [PMID 28137758]; DNAJB11 (BioGRID) [PMID 22939629]; DNAJC11 (BioGRID) [PMID 33957083]; DYNC1I1 (IntAct) [PMID 32814053]; E2F1 (BIND) [PMID 11799067, 15706352, 15731768]; E2F2 (BIND) [PMID 15706352]; E2F3 (BIND) [PMID 15706352]; E2F4 (BIND) [PMID 11799067, 15525513, 15706352, 15782160]; ECHDC1 (BioGRID) [PMID 26344197].
PNP interacts with ELK4 (BIND) [PMID 9130707]; ENO1 (BioGRID) [PMID 22658674]; ENO2 (BioGRID) [PMID 22863883]; EPB41 (IntAct) [PMID 17353931]; FYN (IntAct) [PMID 32814053]; GATD3 (BioGRID) [PMID 24981860]; GFAP (IntAct) [PMID 32814053]; GLO1 (BioGRID) [PMID 22939629]; GMPS (BioGRID) [PMID 22863883]; GNPDA1 (BioGRID) [PMID 35831314]; HECW2 (BioGRID) [PMID 24163370]; HLA-B (IntAct) [PMID 17353931]; HNRNPA1 (BioGRID) [PMID 25324306]; IFI16 (IntAct/BioGRID) [PMID 25665578]; IKBKE (IntAct) [PMID 17353931]; IRF9 (HPRD) [PMID 16169070]; ITGA4 (BioGRID) [PMID 22623428]; JUN (BIND) [PMID 15546613]; KAT5 (IntAct) [PMID 32814053]; KDM4C (IntAct/BioGRID) [PMID 24981860]; LMTK3 (IntAct/BioGRID) [PMID 35384245]; LRIF1 (BioGRID/HPRD) [PMID 16169070]; MAP3K7 (IntAct/BioGRID) [PMID 32707033]; MAPT (IntAct) [PMID 35063084]; MCC (IntAct) [PMID 17353931].
PNP interacts with MCM2 (BioGRID) [PMID 25963833]; MEN1 (BioGRID) [PMID 35850772]; MNDA (IntAct/BioGRID) [PMID 25665578]; MOV10 (BioGRID) [PMID 22658674]; MTAP (BioGRID) [PMID 22863883]; MYC (BioGRID) [PMID 29467282]; NADK2 (BioGRID) [PMID 22939629]; NCALD (HPRD) [PMID 11964161]; NDUFV1 (BioGRID) [PMID 22939629]; NHLRC2 (BioGRID) [PMID 31594818]; NOS1AP (IntAct/BioGRID) [PMID 25814554]; NPC1 (BioGRID) [PMID 33144569]; NXF1 (BioGRID) [PMID 22658674]; OPTN (BioGRID) [PMID 33545068]; PCDH7 (BioGRID) [PMID 36762613]; PINK1 (IntAct) [PMID 32814053]; PPME1 (BioGRID) [PMID 22863883]; PRKACA (IntAct) [PMID 32814053]; PRKN (BioGRID) [PMID 35256949, 35987950]; PSAT1 (BioGRID) [PMID 22863883]; PSMD5 (BioGRID) [PMID 22863883]; PTBP2 (BioGRID) [PMID 35831314]; RAB1A (BioGRID) [PMID 22863883]; RAB4A (BioGRID) [PMID 37232246]; RAC1 (IntAct) [PMID 32814053].
PNP interacts with RBL2 (BIND) [PMID 15525513]; RBM48 (IntAct/BioGRID/HPRD) [PMID 16169070]; RIF1 (IntAct) [PMID 16169070]; RIGI (BioGRID) [PMID 32513696]; SBDS (BioGRID) [PMID 22863883]; SHOC2 (IntAct/BioGRID) [PMID 31980649]; SIRT7 (BioGRID) [PMID 22586326]; SMYD3 (BIND) [PMID 15235609]; SORL1 (IntAct) [PMID 32814053]; SOX2 (BioGRID) [PMID 34732716]; SPTBN4 (BioGRID) [PMID 33961781]; SRF (BIND) [PMID 15610731]; TFAM (HPRD) [PMID 12068295]; TFB2M (HPRD) [PMID 12068295]; TGIF1 (IntAct) [PMID 32814053]; TMEM177 (BioGRID) [PMID 22939629]; TNIP1 (BioGRID) [PMID 36898370]; TNIP2 (BioGRID) [PMID 27609421]; TP53 (IntAct/BioGRID/HPRD) [PMID 16169070]; TRAPPC4 (BioGRID) [PMID 26344197]; TRIM67 (BioGRID) [PMID 36215168]; UCHL5 (BioGRID) [PMID 21800051]; VAPA (BioGRID) [PMID 35831314]; VCAM1 (IntAct) [PMID 22623428]; VCP (BioGRID) [PMID 35562734].
PNP interacts with ZHX1 (IntAct/BioGRID) [PMID 16169070].